Organism: Homo sapiens
Source: Harmonizome dataset HPO Gene-Disease Associations
Set type: phenotype
Association: gene-phenotype associations by mapping disease genes to disease phenotypes
Measurement: association by data aggregation

Genes (35):
ABCA12, ALDH3A2, ALOX12B, ALOXE3, CERS3, CHST6, COL4A3, COL4A4, COL4A5, COL7A1, CTNS, ELP1, FGF10, FGFR2, FGFR3, FOXC2, GJB2, GJB6, GNPTAB, HLA-B, KIFBP, MBTPS2, MMP1, MPV17, NIPAL4,
NTRK1, PLCG2, PNPLA1, PRDM5, SLC39A4, SPINT2, TGFBI, TGM1, TP63, ZNF469

Gene set: corneal erosion
An erosion or abrasion of the cornea's outermost layer of epithelial cells. (Human Phenotype Ontology, HP_0200020)
Link: http://compbio.charite.de/hpoweb/showterm?id=HP:0200020
